Organism: Homo sapiens
Source: ChEA3 tissue library, liver
Content: genes co-expressed with the factor in samples of this tissue

Co-expressed genes (300):
GNRHR2, LLNLR-304A6.2, CYP4Z2P, CFAP54, HERC2P8, HERC2P5, FTO, TMEM212, ACBD7, ELAPOR1, C4orf36, CELSR1, ASB3, MLPH, RP11-346M5.1, CLSTN2, TFAP2A, KB-1562D12.2, ORC4, AFF3, PBX1, PARP15, ZNF552, ZNF814, RP11-497H16.5,
ZNF587, GRAMD4P8, NEDD4, XKR9, PROB1, WNK4, ABCC11, CYSLTR1, GSG1, RP13-213K19.1, TMEM63C, SPDEF, SPC25, ODF2L, INPP5J, IRX5, HMGN1P36, KLHL33, WDPCP, SCGB2A2, NBPF6, SYCP2, TTC6, HNRNPA1P57, RAB6C,
RP11-153M7.3, RP5-996D20.3, PKNOX2, CPB1, TBC1D8B, FAM27E2, CAPN13, PDZD2, PTPRT, OPHN1, KRTAP4-16, FGF7P1, PATJ, TRPS1, SYT1, FABP5P14, BMPR1B, CTD-2046J7.1, FRMPD3, RP11-383B24.3, NBPF4, AC012513.4, ITIH6, MUC16, TGIF1P1,
EEF1GP6, RP11-62L10.1, ALDH3B2, RP11-543P15.1, RP11-184J23.2, SLC25A24P2, MTND5P24, RP11-188P8.3, CYP4F23P, IKBKB, ZNF91, RET, MTND5P19, FSIP2, CEP126, CASZ1, RASEF, RP11-402K9.1, ARFGEF3, SYNE2, PHF12, SRARP, RP11-692E14.1, NHSL2, ST6GALNAC2,
ABCC12, FBXL20, RSKR, TPO, MTND5P18, POTEI, ANKRD30B, RP4-730D4.1, ASTN2, ARHGAP40, RP11-341G2.3, GYG2P1, INSYN2A, FAM241A, SLC15A2, RP11-452D2.2, BCL2, MTND5P30, PRR36, COL28A1, CELSR2, OR4K12P, C3orf52, HTN1, KMT2D,
MLLT6, POLR2J3, CDK12, IGSF21, ERBB2, BLTP2, RP11-281P11.1, ATP9B, TP53I11, ARHGAP32, RP11-578F21.4, RP11-483E23.2, ZNF587B, GATA3, NXPH1, ZNF793, SLC2A11, ANKRD30A, RPS20P22, NPY1R, SSH2, KPNA5, MUC1, RP11-2G17.1, MTCL2,
RP11-560O20.1, SPTBN5, SFT2D2, MIPOL1, ANKMY1, BCAS1, NUFIP2, TBC1D9, SLC4A8, LA16C-431H6.6, RP11-124L9.1, RP11-216M21.1, SLC35E3, GPR179, ZMAT4, SLC9A4, HID1, HNRNPA1P14, SULT1B1, IZUMO2, LONRF2, PIP4K2B, SRGAP3, GOLGA8F, RP11-124L9.2,
ZC3H11D, PROCA1, TCTN1, RUNX1, ZNF98, PIK3R3, CIAPIN1P, FAM222B, SIPA1L3, MORC4, TRAF4, RP5-1000K24.2, RASSF10, MUC6, PEX26, KCNC4, GLIPR1L2, MTCYBP28, CPLANE1, AUTS2, CBFA2T2, SPDYE16, SUSD2, MTND5P34, MBOAT2,
ZNF209P, SRCAP, MED1, GIT1, TMEM106A, VN1R53P, GRIK1, SEPHS1P1, ZNF609, GABPB2, ZBTB25, COL9A2, PCGF2, NUP155, TMEM45A, CFAP53P1, FRK, CYB5R5, TMEM268, EVL, OTUD7B, MAPT, ARHGAP22, ELOCP33, IRGM,
SHISA9, ZNF440, GRAMD4P1, PAICSP7, ERBB4, OR4F13P, HNRNPA3P11, ZNF554, SUPT6H, PCDHA4, RP1, ZNF431, AC006449.1, AC006449.2, KLF8, GRAMD4P3, RP11-311D14.1, SOD1P1, TNRC18P1, MYO7A, LINC02898, GOSR1, ARID1A, KAT6A, FGF5,
TULP4, THSD4, CRYBB2P1, CCSER1, CCDC117, RP11-436M15.1, SPTLC2, N4BP3, AKAP5, SIDT1, PRLR, OR52X1P, HCAR1, C1QBPP2, CDKL5, POM121L6P, RP11-307A17.2, HLA-V, RP11-440G2.2, ZNF562, RP11-434D2.9, REXO1L1P, RPS6KA5, KRT18P47, KIF16B,
ZSCAN30, RPAP2, LDHAL6CP, CACNA1D, MYO6, ADAM3A, TMEM182, OR2W6P, AC004813.1, RP11-19J5.1, AC017081.1, AC017081.3, RP11-97N10.1, ATP10B, ESR2, KIR3DX1, LASP1, ARHGAP8, RP11-648O15.1, RP11-586D19.1, SLC25A39P1, OR2W2P, MYO18A, NLK, ZNF8

Transcription factor: LMX1B (LIM homeobox transcription factor 1 beta)
